# PCGF2-27294783-CHIP-SEQ-ESCS-MOUSE

Organism: Mus musculus (genes given as human orthologs)
Source: Harmonizome dataset ChEA Transcription Factor Targets 2022
Set type: transcription factor
Association: target gene-transcription factor associations from low-throughput or high-throughput transcription factor functional studies
Measurement: association by data aggregation

Genes (385):
ABCA12, ABI2, ACADL, ACTR1B, ACTR3, ADAM23, ADHFE1, AFF3, AGAP1, AGFG1, ALS2, ANKAR, ANKRD23, ANKRD39, ANKRD44, ANO7, AOX1, AP1S3, ARFGEF1, ARHGEF4, ARID5A, ARL4C, ARMC9, ASB1, ASB18,
ASNSD1, ATG16L1, ATIC, ATP6V1H, B3GAT2, B3GNT7, BAG2, BARD1, BCL2, BEND6, BIVM, BMPR2, BOLL, BZW1, C1QL2, CAB39, CASP8, CCDC150, CCDC93, CCL20, CCNYL1, CD28, CDH7, CDK15, CDK5R2,
CDKN2AIP, CFC1, CFLAR, CHST10, CLK1, CNGA3, CNNM3, CNNM4, COL19A1, COL3A1, COL4A3, COL4A4, COL5A2, COL9A1, COPS5, COPS7B, COPS8, COQ10B, COX5B, CPS1, CREB1, CREG2, CRISPLD1, CRYGA, CSPP1,
CTLA4, CUL3, CXCR1, CYP20A1, CYP27A1, CYP2A6, DCHS1, DDX18, DES, DGKD, DIS3L2, DNER, DNPEP, DOCK10, DPP10, DSEL, DST, DYTN, EFHC1, EFHD1, EIF5B, EN1, EPHA4, ERBB4, ERCC5,
EYA1, FAM117B, FAM124B, FAM135A, FAM168B, FAM174A, FAM178B, FARP2, FARSB, FASTKD2, FBXO36, FHL2, FN1, FZD5, FZD7, GBX2, GDAP1, GIGYF2, GIN1, GLI2, GLS, GMPPA, GPC1, GPR39, GPR45,
GPR55, GSTA3, GTF3C3, GULP1, HDAC4, HDLBP, HECW2, HIBCH, HS6ST1, HSFY2, HSPD1, HSPE1, ICA1L, ICOS, IDH1, IGFBP2, IGFBP5, IHH, IKZF2, IL17A, IL17F, IL18R1, IL18RAP, IL1R1, IL1R2,
IL33R, IL36R, ILF3, INHBB, INO80D, INPP1, INPP4A, INPP5D, INSIG2, IRS1, ITM2C, JPH1, KCNB2, KCNE4, KCNJ13, KCNQ5, KCTD18, KHDRBS2, KIF1A, KLF7, LACTB2, LANCL1, LGSN, LIPT1, LMAN2L,
LMBRD1, LONRF2, LRRFIP1, LY96, LYG1, LYG2, LYPD1, LYPLA1, MAP4K4, MARCO, MARS2, MCM3, MDH1B, MEN1, MFF, MFSD6, MGAT4A, MGAT5, MITD1, MLPH, MOGAT1, MREG, MRPL19, MRPL30, MRPL44,
MRPS9, MSC, MSTN, MYBL1, MYL1, MYO1B, NAB1, NBEAL1, NCK2, NCKAP5, NCOA2, NDUFA10, NDUFB3, NDUFS1, NELL2, NEURL1B, NGEF, NHEJ1, NIF3L1, NMS, NMUR1, NPAS2, NPBWR1, NPPC, OBSL1,
OGFRL1, OPRK1, ORMDL1, OSGEPL1, OTOS, PAM, PAQR8, PARD3B, PAX3, PCDHGB4, PCMTD1, PDCD1, PDCL3, PDE6D, PECR, PGAP1, PHF3, PHLPP1, PI15, PID1, PIGN, PIKFYVE, PKHD1, PLCL1, PLEKHB2,
PLEKHM3, PMS1, PPIL3, PPIP5K2, PRDM14, PREX2, PRIM2, PRLH, PTH2R, PTMA, PTP4A1, PTPN18, PTPN4, RAB17, RAB23, RAB3GAP1, RAPH1, RB1CC1, RBM44, RDH10, REV1, RFX8, RGS20, RHBDD1, RIMS1,
RNF149, RNF152, RP1, RPE, RPL31, RPL37A, RPL7, RRS1, RUFY4, SATB2, SCTR, SEMA4C, SERPINB2, SERPINB5, SERPINB8, SERPINB8P1, SERPINE2, SF3B1, SGK3, SGPP2, SH3BP4, SLC16A14, SLC19A3, SLC35F5, SLC39A10,
SLC40A1, SLC4A3, SLC67A2, SLC9A2, SLC9A4, SLCO4C1, SLCO5A1, SMARCAL1, SNED1, SNTG1, SOX17, SP100, SP140, SPAG16, SPATA3, SPATS2L, SPEG, SPHKAP, SPP2, SPPL2B, ST18, ST8SIA4, STAT1, STAT4, STAU2,
STEAP3, STK17B, STK25, STK36, STRADB, SULF1, SUMO1, TBC1D8, TCEA1, TERF1, TGFBRAP1, TM4SF20, TMBIM1, TMEFF2, TMEM131, TMEM14A, TMEM163, TMEM177, TMEM182, TMEM185B, TMEM70, TNFRSF11A, TNP1, TNS1, TPP2,
TRAK2, TRAM1, TRAM2, TRIP12, TRPA1, TRPM8, TSGA10, TSN, TTLL4, TWIST2, TXNDC9, UBE2F, UBE2W, UGGT1, UNC45A, UNC50, UNC80, USP37, USP40, UXS1, VCPIP1, VIL1, VMA22, VWC2L, WDR12,
WDR75, WNT10A, XKR4, XKR9, XRCC5, ZAP70, ZCCHC2, ZDBF2, ZFAND2B, ZRANB3

Study: PMID:27294783
